# detection of chemical stimulus involved in sensory perception of pain

Organism: Bos taurus
Source: Gene Ontology annotations
Aspect: biological process
Evidence codes: IBA biological aspect of ancestor

The series of events involved in the perception of pain in which a chemical stimulus is received and converted into a molecular signal.

Genes annotated directly (1):
- TRPA1 (transient receptor potential cation channel subfamily A member 1): involved in, IBA

Identifier: GO:0050968
Synonyms: perception of pain, detection of chemical stimulus; perception of pain, sensory detection of chemical stimulus; perception of pain, sensory transduction of chemical stimulus; sensory detection of chemical stimulus during perception of pain; sensory transduction of chemical stimulus during perception of pain
Parent terms: is a detection of chemical stimulus involved in sensory perception; part of sensory perception of pain
